# negative regulation of miRNA-mediated gene silencing (GO:0060965)

Organism: Rattus norvegicus
Source: miEAA, GO Annotations indirect mature

microRNAs (1):
rno-miR-27a-5p
